Organism: Drosophila melanogaster
Source: FlyEnrichr library GO Molecular Function 2018
Set type: genes annotated to a Gene Ontology molecular function

Genes (37):
- Sxl (Sex lethal)
- smg (smaug)
- Hrb27C (Heterogeneous nuclear ribonucleoprotein at 27C)
- bam (bag of marbles)
- orb (oo18 RNA-binding protein)
- bcd (bicoid)
- Vps36 (Vacuolar protein sorting 36)
- brat (brain tumor)
- TBPH (TAR DNA-binding protein-43 homolog)
- cocoon (cocoon)
- shep (alan shepard)
- D (Dichaete)
- bsf (bicoid stability factor)
- bol (boule)
- stau (staufen)
- Tis11 (Tis11 zinc finger protein)
- vas (vasa)
- sqd (squid)
- pAbp (poly(A) binding protein)
- Dp1 (Dodeca-satellite-binding protein 1)
- how (held out wings)
- CG9705 (uncharacterized protein)
- Cpsf160 (Cleavage and polyadenylation specificity factor 160)
- rump (rumpelstiltskin)
- Rbp4 (RNA-binding protein 4)
- Unr (Upstream of N-ras)
- pum (pumilio)
- CG4612 (uncharacterized protein)
- apt (apontic)
- Fmr1 (Fragile X messenger ribonucleoprotein 1)
- Imp (IGF-II mRNA-binding protein)
- orb2 (orb2)
- heph (hephaestus)
- bru1 (bruno 1)
- Sbp2 (SECIS-binding protein 2)
- Rbfox1 (RNA-binding Fox protein 1)
- ssx (sister-of-Sex-lethal)

Gene set: mRNA 3'-UTR binding (GO:0003730)
